Organism: Homo sapiens
Source: Probes & Drugs

Targets (8):
- AMPC: biochemical pActivity 4.45
- AR (androgen receptor): biochemical pActivity 4.48; cellular pActivity 5.34
- FBXO3 (F-box protein 3): biochemical pActivity 4.55
- FFP: biochemical pActivity 4.35
- KMT2A (lysine methyltransferase 2A): biochemical pActivity 4.9
- MEN1 (menin 1): biochemical pActivity 4.9
- NPC1 (NPC intracellular cholesterol transporter 1): biochemical pActivity 5.35
- TGR: biochemical pActivity 5.4

Compound: PD242834
